Organism: Mus musculus
Source: MSigDB 2026.2.Mm, Mammalian Phenotype Ontology

Members (33):
Trim32, B4gat1, Sgcd, Fkrp, Dmd, Capn3, Scyl1, Gt(ROSA)26Sor, Lama2, Zmpste24, Asah1, Maml1, Itga7, Sgcg, Ttn, Large1, Scn8a, Tln2, Lmna, Des, Pomgnt1, Chkb, Htra2, Tnfsf11, Dysf,
Anxa11, Col4a1, Dtna, Dag1, Cav3, Sgcb, Syne1, Sgca

Gene set: MP_DYSTROPHIC_MUSCLE
progressive weakness and wasting of muscle
Exact source: MP:0000752
